PMC9579367-Table 1.xlsx-GSE6764 DOWN-Gene Symbol
Homo sapiens, Enrichr library Rummagene signatures

Study: PMC9579367, GSE6764
Set type: gene sets mined from supplementary tables of open-access papers
Resource: https://rummagene.com/

Labelled down (811):
AADAT, ABAT, ABCA6, ABCA8, ABCC9, ABCD3, ABCG2, ABCG8, ABHD15, ABHD2, ABHD5, ABHD6, ACAA1, ACAA2, ACACB, ACADL, ACADS, ACADSB, ACAT1, ACKR5, ACMSD, ACOX2, ACP4, ACSL1, ACSM3,
ACSM5, ACVR1C, ADAMTS1, ADAMTS13, ADAMTSL3, ADCY1, ADGRA3, ADGRG6, ADGRG7, ADH1A, ADH1B, ADH1C, ADH4, ADK, ADORA3, ADRA1A, ADSS1, AGL, AGPAT2, AGTR1, AGXT, AGXT2, AHNAK, AIG1, AKAP9,
AKR1D1, AKR7A2, AKR7A3, AKR7L, ALDH2, ALDH6A1, ALDH8A1, ALDOB, ALKBH7, ALPL, AMDHD1, AMN, ANG, ANGPTL1, ANGPTL3, ANGPTL6, ANK3, ANKRD35, ANKRD55, ANPEP, ANTXR2, ANXA10, ANXA3, AOC1, AOX1,
APOA4, APOA5, APOB, APOF, APOH, AQP3, ARG1, ARHGAP10, ARHGAP20, ARHGEF26, ARMC6, ART4, ASCL1, ASL, ASPA, ASPG, ASPN, ASS1, ATF3, ATF5, ATP11C, AVPR1A, AXL, AZGP1, B3GNT2,
BASP1, BBOX1, BCHE, BCKDHB, BCL2L10, BCO2, BDH1, BDH2, BHLHE40, BMPER, C1QTNF1, C1R, C1RL, C1S, C2, C6, C7, C8A, C8B, C9, CA2, CACNB2, CAPN3, CAT, CBLN3,
CBR4, CBS, CCBE1, CCDC196, CCDC198, CCDC3, CCDC71L, CCL15, CCL18, CCL2, CCL23, CCL3, CCL3L1, CCL3L3, CCL4, CCL4L1, CCL4L2, CCN1, CCR1, CD14, CD163, CD1D, CD209, CD300A, CD4,
CD5L, CDA, CDC37L1, CDC50A, CDH1, CDH19, CDHR2, CFI, CFL2, CFP, CH25H, CHST4, CHST7, CIDEB, CITED2, CLDN1, CLEC1B, CLEC4G, CLIC4, CLN8, CLRN3, CLTRN, CLU, CLYBL, CNDP1,
CNGA1, CNTLN, CNTN3, CNTN4, COBLL1, COLEC10, COLEC11, COMT, CP, CPEB3, CPED1, CPN1, CPN2, CR1, CR1L, CRHBP, CSAD, CSRNP1, CTBS, CTNNA3, CTSB, CX3CR1, CXCL1, CXCL12, CXCL14,
CXCL2, CXCL3, CXCR2, CYP1A2, CYP26A1, CYP2A13, CYP2A6, CYP2A7, CYP2B6, CYP2C18, CYP2C19, CYP2C9, CYP39A1, CYP4A11, CYP4A22, CYP4F3, CYP4V2, CYP8B1, DAB1, DACH1, DAO, DBH, DBT, DCAF11, DCN,
DCTD, DCUN1D3, DDAH1, DEFA5, DEPDC7, DGAT2, DHODH, DIP2C, DMGDH, DNAJB9, DNAJC12, DNAJC22, DNAJC25, DNAJC25-GNG10, DNAJC3, DNALI1, DNASE1L3, DPF3, DPT, DSE, DSEL, DUSP1, DYNLT5, ECHDC2, ECM1,
ECM2, EDEM1, EDNRB, EGR1, EGR2, EGR3, EHD3, ENO3, ENPEP, ENPP1, EPAS1, EPB41L4B, EPB41L5, EPHA2, EPHX2, EPO, EPOR, ERICH1, ERLIN1, ESR1, ETFDH, ETS2, EVA1A, EXOSC7, EXPH5,
F11, F8, F9, FABP1, FAH, FAHD2A, FAHD2B, FAM110C, FAM13A, FAM149A, FAM151A, FAM229B, FANCC, FAXDC2, FBP1, FCGR2A, FCGR2B, FCGR2C, FCGR3A, FCGR3B, FCN1, FCN2, FERMT2, FEZ1, FGA,
FGD4, FHL1, FIGN, FITM1, FLRT3, FNDC4, FNIP2, FOS, FOSB, FOXP2, FPR1, FREM2, FTCD, FXYD1, FYB2, FYN, G0S2, GADD45B, GALC, GASK1A, GATA4, GATD3, GATM, GCDH, GCGR,
GCH1, GCHFR, GCKR, GFRA1, GGT5, GHR, GIPC2, GJB2, GLS2, GLT1D1, GLUD1, GLUD2, GLYAT, GLYCTK, GNA14, GNAO1, GNE, GNMT, GPD1, GPHN, GPM6A, GPR180, GPR65, GRAMD1C, GRB14,
GREM2, GRHPR, GRIA3, GSPT2, GSTZ1, GYS2, HAAO, HABP2, HADH, HAMP, HAO1, HAO2, HBA1, HBA2, HBB, HBD, HBE1, HCAR2, HCAR3, HEY2, HGF, HGFAC, HHIP, HIBCH, HIPK3,
HMGCL, HMGN5, HMOX1, HOGA1, HOOK1, HPGD, HPS5, HPX, HS3ST3B1, HSD17B14, HSD17B2, HSD17B6, ID1, ID2, IDNK, IDO2, IER2, IFNAR1, IGF1, IGFALS, IGFBP3, IGFBP4, IGSF9, IL13RA1, IL13RA2,
IL17RC, IL1B, IL1RAP, IL33, IL33R, IL6ST, IMPACT, INHBC, INHBE, INMT, INTS10, ISM1, ITCH, ITGA9, ITIH1, ITIH4, ITLN1, ITLN2, IVD, IYD, JAKMIP2, JUN, JUNB, KALRN, KAZN,
KBTBD11, KCND3, KCNK5, KCNMA1, KCNN2, KDM4C, KDM8, KHK, KLF11, KLF4, KLF6, KLHL15, KLKB1, KMO, KNG1, KYNU, LARP1B, LARP6, LCAT, LDB2, LDHD, LGI1, LHX2, LIFR, LILRA1,
LILRA2, LILRA3, LILRA4, LILRA5, LILRA6, LILRB1, LILRB2, LILRB5, LIPC, LIPG, LMAN1, LRG1, LRRC28, LRRK2, LRRN3, LY6E, LY75, LY75-CD302, LYVE1, MAGEH1, MAN1A1, MAN1C1, MAOA, MAP2K1, MARCO,
MASP1, MASP2, MAT1A, MAT2A, MBNL2, MCC, MCEE, MCL1, MEP1B, MFAP3L, MFSD2A, MGLL, MICU3, MLYCD, MMAA, MME, MMRN1, MMUT, MNDA, MOCOS, MOGAT2, MPC1, MPDU1, MPDZ, MPPED1,
MRC1, MRO, MROH2A, MS4A6A, MS4A6E, MS4A7, MSRA, MST1, MST1L, MT1X, MT2A, MTHFD2L, MYO10, N4BP2L1, NAAA, NAMPT, NAP1L5, NAT1, NAT2, NCOR1, NDFIP2, NDRG2, NECTIN3, NEU4, NFIA,
NFKBIZ, NHSL1, NMD3, NMRK1, NNMT, NPC1L1, NPR3, NPY1R, NR0B2, NR1H4, NR1I2, NR3C2, NR4A1, NR4A2, NR4A3, NRBF2, NRG1, NTF3, NTN4, OBSL1, OIT3, OLFML3, OSBPL6, P2RY12, P2RY13,
PAIP2B, PALM2AKAP2, PALM3, PAMR1, PAPSS2, PBLD, PCDH9, PCK1, PCOLCE, PDE11A, PDE2A, PDE4DIP, PDGFC, PDK4, PDLIM5, PECR, PEMT, PER2, PEX11G, PGLYRP2, PGM1, PGRMC1, PHGDH, PHLDA1, PHLDB2,
PHYHD1, PID1, PIK3AP1, PIK3C2G, PITPNM3, PKD2, PLAAT3, PLAC8, PLAUR, PLD1, PLEK2, PLG, PLIN1, PLIN2, PLPBP, PLPP3, PLPP5, PLSCR4, PNP, PON1, PON3, PPBP, PPFIBP1, PPID, PPL,
PPM1K, PPP1R1A, PPP1R3B, PRG4, PRKAG2, PRKAR2B, PRODH2, PROK2, PROM1, PROS1, PROZ, PRRG4, PSAT1, PTGR3, PTGS2, PTH1R, PTPRB, PTPRD, PTPRS, PTS, PWWP3B, PXDC1, PXMP2, PYHIN1, PZP,
QDPR, RAB17, RAB27A, RAB27B, RAMP3, RBMS3, RCAN1, RCL1, RDH12, RDH16, REEP3, RETREG1, RFLNB, RGS7, RHEB, RHOB, RIDA, RIPOR3, RMDN2, RNASE4, RND3, RNF125, RSPO3, RTL6, RTP3,
RWDD2B, RXRA, S100A8, S100A9, SAA4, SAMD12, SAMD5, SARDH, SC5D, SCG5, SEC14L4, SELE, SEMA5A, SEMA6D, SEPSECS, SERPINA10, SERPINE1, SGPP1, SHBG, SIGIRR, SIK1, SKAP1, SLAIN1, SLC16A10, SLC16A2,
SLC16A4, SLC17A2, SLC17A3, SLC19A3, SLC1A1, SLC22A1, SLC22A7, SLC25A20, SLC25A25, SLC25A37, SLC25A47, SLC27A5, SLC28A1, SLC31A1, SLC35A3, SLC35D1, SLC37A4, SLC38A4, SLC39A14, SLC39A8, SLC3A1, SLC41A2, SLC43A3, SLC44A1, SLC46A3,
SLC4A4, SLC6A12, SLC6A13, SLC6A16, SLC7A2, SLC9B2, SLCO1A2, SLCO1B1, SLCO1B3, SLCO1B7, SLCO2B1, SLCO4C1, SMARCA2, SMIM14, SMIM19, SMIM24, SOCS2, SOCS3, SORL1, SPART, SPRY2, SPRYD4, SRD5A1, SRD5A2, SREBF1,
SRPRA, SRPX, ST3GAL6, ST6GAL1, ST6GAL2, STAB2, STARD5, STEAP3, STEAP4, STX11, SUCLG2, SUCNR1, SULT1A1, SULT1A2, SULT1A3, SULT1A4, SULT1B1, SULT1E1, SYTL5, TAB2, TACSTD2, TAT, TBX15, TCIM, TDO2,
TEK, TENM1, TFPI2, TGFA, TGFBR3, THBS1, THRSP, TIGD2, TIMD4, TKFC, TLCD4, TLN2, TLR3, TLR4, TM6SF2, TMEM220, TMEM37, TMEM45A, TMEM47, TMEM53, TMPRSS6, TNFRSF10A, TNFRSF10B, TNFRSF10C, TNFRSF10D,
TPD52L1, TPMT, TPPP2, TPST1, TRIB1, TRPM8, TSLP, TSPAN12, TSPAN7, TSPYL5, TTC36, TTPAL, TTR, TUBE1, TUSC1, UBXN8, UGP2, UGT2A2, UPB1, UQCR10, UROC1, VIPR1, VKORC1, VNN1, VSIG4,
WDFY2, WDR72, XDH, ZBTB21, ZCCHC24, ZDHHC2, ZFP1, ZFP36, ZG16, ZGPAT, ZNF385B
